PMC8792531-13073 2022 1013 MOESM6 ESM.xlsx-7 HEK SARS0 01 Initial FDR 0 25-SARS-Co-V2 Initial 0 01 MOI Infection EPHA3
Homo sapiens, Enrichr library Rummagene kinases

Study: PMC8792531
Set type: gene sets mined from supplementary tables of open-access papers
Resource: https://rummagene.com/

Genes (60):
- FGFR1 (fibroblast growth factor receptor 1)
- EDC4 (enhancer of mRNA decapping 4)
- SMIM11 (small integral membrane protein 11)
- NUDT15 (nudix hydrolase 15)
- FBXW10 (F-box and WD repeat domain containing 10)
- CT45A10 (cancer/testis antigen family 45 member A10)
- XPO5 (exportin 5)
- SLC33A1 (solute carrier family 33 member 1)
- GPATCH1 (G-patch domain containing 1)
- CT45A3 (cancer/testis antigen family 45 member A3)
- CTSV (cathepsin V)
- SLC8A1 (solute carrier family 8 member A1)
- CT45A9 (cancer/testis antigen family 45 member A9)
- KBTBD7 (kelch repeat and BTB domain containing 7)
- CT45A5 (cancer/testis antigen family 45 member A5)
- DAZ3 (deleted in azoospermia 3)
- CCM2 (CCM2 scaffold protein)
- FBXW10B (F-box and WD repeat domain containing 10B)
- LYSET (lysosomal enzyme trafficking factor)
- WDR7 (WD repeat domain 7)
- UGGT2 (UDP-glucose glycoprotein glucosyltransferase 2)
- ALG9 (ALG9 alpha-1,2-mannosyltransferase)
- CTSL (cathepsin L)
- UFM1 (ubiquitin fold modifier 1)
- DNM2 (dynamin 2)
- CDH2 (cadherin 2)
- SEC63 (SEC63 protein translocation regulator)
- TBC1D7 (TBC1 domain family member 7)
- CT45A8 (cancer/testis antigen family 45 member A8)
- ZNF146 (zinc finger protein 146)
- CT45A6 (cancer/testis antigen family 45 member A6)
- KPTN (kaptin, actin binding protein)
- TMEM154 (transmembrane protein 154)
- CT45A7 (cancer/testis antigen family 45 member A7)
- BAX (BCL2 associated X, apoptosis regulator)
- RMC1 (regulator of MON1-CCZ1)
- DAZL (deleted in azoospermia like)
- NF2 (NF2, moesin-ezrin-radixin like (MERLIN) tumor suppressor)
- FAM107B (family with sequence similarity 107 member B)
- CT45A2 (cancer/testis antigen family 45 member A2)
- CCZ1 (CCZ1 vacuolar protein trafficking and biogenesis associated)
- CT45A1 (cancer/testis antigen family 45 member A1)
- ALG5 (ALG5 dolichyl-phosphate beta-glucosyltransferase)
- DAZ1 (deleted in azoospermia 1)
- PIK3C3 (phosphatidylinositol 3-kinase catalytic subunit type 3)
- INTS12 (integrator complex subunit 12)
- TAPT1 (transmembrane anterior posterior transformation 1)
- TP53 (tumor protein p53)
- CCZ1B (CCZ1B vacuolar protein trafficking and biogenesis associated)
- NPRL3 (NPR3 like, GATOR1 complex subunit)
- WASL (WASP like actin nucleation promoting factor)
- DAZ4 (deleted in azoospermia 4)
- LIN28B (lin-28 RNA binding posttranscriptional regulator B)
- SMCHD1 (structural maintenance of chromosomes flexible hinge domain containing 1)
- SLC5A10 (solute carrier family 5 member 10)
- EPN1 (epsin 1)
- SEC14L1 (SEC14 like lipid binding 1)
- UBE2Q1 (ubiquitin conjugating enzyme E2 Q1)
- UVRAG (UV radiation resistance associated)
- DAZ2 (deleted in azoospermia 2)
